Organism: Mus musculus (genes given as human orthologs)
Source: Harmonizome dataset MPO Gene-Phenotype Associations
Set type: phenotype
Association: gene-phenotype associations from phenotyping studies of knockout mice
Measurement: association by various assays depending on phenotype

Genes (46):
APOE OR8A1 H2BC11 CNGA4 PDE1C NLGN3 ATP6V1B1 PINK1 BBS4 PEBP1 GFY SLC18A2 CNTNAP2 CEP290 NCAM2 GABRR1 SLC24A4 NPC1 MAGEL2 GUCY2D GRK3 TAAR5 GNAL MKKS GJB4
ATP6V0A4 CHRNA7 PTPRS FYN BBS2 CNGA2 TERT CNGA3 FZD2 ADH7 ADCY3 ID2 BBS1 B3GNT2 RORA TTC8 OMP NXNL2 NAV2 UBR3 ANO2

Set: abnormal olfactory system physiology
any functional anomaly of the system relating to smell (Mammalian Phenotype Ontology, MP_0001983)
Link: http://www.informatics.jax.org/searches/Phat.cgi?id=MP:0001983
